microRNA set: hsa circ 0018665
Species: Homo sapiens
Database: miEAA, NPInter mature

microRNAs (1):
hsa-miR-572
